Cell type: CD4+ T cell, Kidney
Species: Homo sapiens
Database: CellMarker 2.0
Cell Ontology: CL:0000624
Papers: Identification and validation of dichotomous immune subtypes based on intratumoral immune cells infiltration in clear cell renal cell carcinoma patients. Journal for immunotherapy of cancer 2020 (PMID 32217761) | Cell-Free DNA in Pediatric Solid Organ Transplantation Using a New Detection Method of Separating Donor-Derived from Recipient Cell-Free DNA . Clinical chemistry 2020 (PMID 32882007) | Urine Proteomics and Renal Single-Cell Transcriptomics Implicate Interleukin-16 in Lupus Nephritis. Arthritis & rheumatology (Hoboken, N.J.) 2021 (PMID 34783463) | How Many Cell Types Are in the Kidney and What Do They Do. Annual review of physiology 2021 (PMID 34843404)
Tissue: Kidney
Condition: normal

Marker genes (14):
- ab213215: experiment (PMID 32217761)
- Abcam: experiment (PMID 32217761)
- CCR7 (C-C motif chemokine receptor 7): review (PMID 34843404)
- CD3D (CD3 delta subunit of T-cell receptor complex): review (PMID 34843404)
- CD3E (CD3 epsilon subunit of T-cell receptor complex): experiment (PMID 34783463)
- CD4 (CD4 molecule): experiment (PMID 32217761, 34783463)
- DAPL1 (death associated protein like 1): review (PMID 34843404)
- IL7R (interleukin 7 receptor): review (PMID 34843404)
- KLF2 (KLF transcription factor 2): review (PMID 34843404)
- LEF1 (lymphoid enhancer binding factor 1): review (PMID 34843404)
- Mini80: experiment (PMID 32882007)
- Ms4a4b: review (PMID 34843404)
- SATB1 (SATB homeobox 1): review (PMID 34843404)
- TCF7 (transcription factor 7): review (PMID 34843404)
